Organism: Arabidopsis thaliana
Source: Gene Ontology annotations
Aspect: biological process
Evidence codes: IEP expression pattern; IMP mutant phenotype

Genes annotated directly (3):
- QSOX1 (quiescin-sulfhydryl oxidase 1): acts upstream of or within, IMP PMID:17568770
- EGY1 (Peptidase M50 family protein): acts upstream of or within, IMP PMID:23064408
- CAX9 (cation exchanger 9): acts upstream of or within, IEP PMID:18775974

GO term: response to cation stress
Any process that results in a change in state or activity of a cell or an organism (in terms of movement, secretion, enzyme production, gene expression, etc.) as a result of cation stress, an increase or decrease in the concentration of positively charged ions in the environment.
Identifier: GO:0043157
Parent terms: is a response to salt stress
